Organism: Homo sapiens
Source: ChEA3 tissue library, upper GI
Content: genes co-expressed with the factor in samples of this tissue

Co-expressed genes (300):
LAMA3, PTHLH, CGB8, KRT17P3, F3, CGB5, UBE2SP1, CNN2P4, KHSRPP1, CTB-60B18.15, KRT17P6, RP11-193H5.2, KRT8P18, EIF4A1P4, SPHK1, RP11-488L18.1, ACTG1P19, CTC-512J14.7, SIRPAP1, STK24P1, ACTBP2, KRTAP2-3, AC005336.4, THBS1, YWHAZ,
TNS4, RSU1P1, ACTB, ACTP1, ACTG1P23, SNRPGP2, SNX5P1, PRSS23, TNFRSF12A, SNRPFP1, DNAJA1P2, SSU72P6, SLC7A5, HMGA1P1, CTB-60B18.17, WDR45BP1, PLEC, RP11-630I5.1, ACTBP6, KRT17, RP11-494M8.1, ANP32D, PDCL3P3, GJB3, HK2P1,
HSPA8P11, ACTBP1, EIF4A1P5, ACTG1P11, ACTG1P2, LAP3P2, DNAJA1P3, SNX19P2, RP11-512M8.5, SUMO1P3, YWHAZP4, RP11-447L10.1, ACTG1P15, TUBB2BP1, POTEKP, EEF1A1P2, POTEF, AC007919.18, RPL4P1, KRT76, CAV1, GAPDHP21, ITGA6, DDX21, HSPA8P7,
RP11-447H19.1, HNRNPA1P69, NRG1, PSMC1P2, HSPD1P5, SPANXC, GJA3, FIBCD1, CYCSP45, ACTG1P4, ACTBP9, RP11-815J4.7, AEN, RP11-9L18.2, PSME2P2, CTD-2313D3.1, RP11-280O24.3, UCN2, AC073310.4, MMP10, RP4-734P14.4, FGFBP1, UBQLN4P1, EIF4A1P10, MRPL30P1,
RP11-61N20.3, RP11-244F12.1, HNRNPA3P12, AREG, XRCC6P5, GAPDHP29, TUBB8P8, CTB-162E12.1, CDK7P1, IQCJ-SCHIP1, GPC1, RP11-989E6.13, GAPDHP46, IFFO2, KRT8P9, BNC1, PRNP, PKMP4, KRT18P19, RP11-104D3.2, RP3-452M16.1, KRT8P7, ANXA2P1, ALG1L12P, KRT34,
DKK1, SERPINB5, RP1-232L24.4, FJX1, EIF3LP1, AL021546.6, GNRHR2P1, NET1, YWHAZP5, ANXA2P3, NECAB2, YWHAZP2, HNRNPA1P20, YWHAEP5, INHBA, NUCLEOLIN, MT1E, COL17A1, HNRNPA1P32, HOXD13, KRT9, AMTN, BTBD10P1, SSU72L6, CGB3,
CTD-2033A16.2, YWHAG, HSPA8P5, HNRNPA1P44, NOP2, JAG1, PKMP5, RP11-69M1.3, BCAR3, HNRNPA1P60, SENP3-EIF4A1, IRX4, EFNB2, ULBP3, SSU72L2, NOLC1, HNRNPA1P38, SNCB, VAX2, HNRNPA1P11, RPL7AP58, ACTG1P1, VAV2, RP11-700P18.1, SPCS2P4,
HSPA8, NSUN2, MATN3, HNRNPA1P34, RP11-259P15.3, RP11-134K13.2, RP11-514P8.7, CCT6A, RP11-137N23.1, NGEF, AC139143.2, RP11-212D19.4, RP11-146E13.5, KRT8P13, RP11-673E1.3, TUBB4BP7, PPAN-P2RY11, MCL1, CLDN4, FOXD4L1, KRT8P48, FERMT1, CCT5P2, CDH3, RPL13P,
SSU72L3, AC097711.1, HNRNPA1P8, ASS1P9, ASNSP1, WNT7B, CTD-2135J3.4, CTB-54O9.9, ACTG1P16, DOK7, CALM2P3, AC002310.11, CAV2, PLAU, FSCN1, SSU72L5, HNRNPKP1, ARTN, ITPRID2, TSSK5P, TEX19, EEF1A1P26, RPL31P12, POM121, YBX1P2,
OR2AG2, HNRNPA3P8, IRAK1, TGFA, ASNS, RP11-317N8.4, SETP14, ADRA1B, KRT8P8, AMIGO2, CCT5, PSAT1, SCDP1, EIF4A1P7, FAM163B, RP11-259G18.3, RANP6, SLC3A2, RP11-343C2.11, HMX1, ADORA2B, ACTBP8, GAPDHP65, PRAG1, LAMB3,
EIF3FP3, ACTBP14, EIF3B, ASS1P11, UTP4, AC104297.1, CHCHD2P2, CD44, AC002985.3, XRCC6P2, PRPS1P2, EEF1A1P16, TPM4, YBX1P10, RP11-390G14.1, ARL14EPL, MYO1B, TEKTIP1, KLK14, FAM53A, RP11-405A12.1, ACTBP7, PXN, GPR39, MYC,
MT2A, RPSAP76, HSPE1-MOB4, HSPD1, EIF5A, NSMF, DDX50P2, ELF4, CPNE7, AZIN1, KRT8P14, RRS1, RHOD, YBX1, EHD4, PHLDA1, GAPDHP58, MYH9, PGK1P2, KRT18P23, SRXN1, HOXD11, HSPA9P1, HNRNPA1P52, MYO1E

Transcription factor: FOSL1 (FOS like 1, AP-1 transcription factor subunit)
